# proteasome storage granule

Organism: Saccharomyces cerevisiae S288C
Source: Gene Ontology annotations
Aspect: cellular component
Evidence codes: IBA biological aspect of ancestor; IDA direct assay; IEA electronic annotation

An aggregation of proteasome core protease (CP) and regulatory particle (RP) complexes that localizes in the cytoplasm as dot-like structures when cells are in a quiescent state.

Genes annotated directly (22):
- BLM10 (proteasome activator BLM10): located in, IDA PMID:23982732
- PRE10 (proteasome core particle subunit alpha 7): located in, IDA PMID:18504300
- PRE3 (proteasome core particle subunit beta 1): located in, IDA PMID:18504300
- PRE4 (proteasome core particle subunit beta 7): located in, IDA PMID:18504300
- PRE5 (proteasome core particle subunit alpha 6): located in, IDA PMID:18504300
- PRE6 (proteasome core particle subunit alpha 4): located in, IDA PMID:18504300
- PRE8 (proteasome core particle subunit alpha 2): located in, IDA PMID:18504300
- PRE9 (proteasome core particle subunit alpha 3): located in, IDA PMID:18504300
- PUP1 (proteasome core particle subunit beta 2): located in, IDA PMID:18504300
- PUP2 (proteasome core particle subunit alpha 5): located in, IDA PMID:18504300
- RPB2 (DNA-directed RNA polymerase II core subunit RPB2): is active in, IDA PMID:41500282
- RPN1 (proteasome regulatory particle base subunit RPN1): is active in, IBA | located in, IDA PMID:18504300
- RPN11 (proteasome regulatory particle lid subunit RPN11): located in, IDA PMID:18504300; IEA
- RPN12 (proteasome regulatory particle lid subunit RPN12): located in, IDA PMID:18504300
- RPN13 (proteasome regulatory particle lid subunit RPN13): located in, IDA PMID:18504300
- RPN2 (proteasome regulatory particle base subunit RPN2): is active in, IBA | located in, IDA PMID:18504300
- RPN5 (proteasome regulatory particle lid subunit RPN5): located in, IDA PMID:18504300
- RPN6 (proteasome regulatory particle lid subunit RPN6): located in, IDA PMID:18504300
- RPN8 (proteasome regulatory particle lid subunit RPN8): located in, IDA PMID:18504300
- RPN9 (proteasome regulatory particle lid subunit RPN9): located in, IDA PMID:18504300
- RPT6 (proteasome regulatory particle base subunit RPT6): located in, IDA PMID:18504300
- SEM1 (proteasome regulatory particle lid subunit SEM1): located in, IDA PMID:18504300

Identifier: GO:0034515
Parent terms: is a intracellular membraneless organelle; part of cytoplasm
